Organism: Canis lupus familiaris
Source: Gene Ontology annotations
Aspect: biological process
Evidence codes: IEA electronic annotation; ISS sequence or structural similarity

Genes annotated directly (1):
- ABCC1 (ATP binding cassette subfamily C member 1): involved in, IEA; ISS

Further genes annotated to more specific terms (5):
SLC46A2, LRRC8E, SHOC2, LRRC8A, ABCC5

GO term: cyclic nucleotide transport
The directed movement of a cyclic nucleotide, any nucleotide in which phosphate group is in diester linkage to two positions on the sugar residue, into, out of or within a cell.
Identifier: GO:0070729
Parent terms: is a nucleotide transport
Child terms with annotated genes: cAMP transport (1); cGMP transport (1); cyclic-GMP-AMP transmembrane import across plasma membrane (4)
